Organism: Mus musculus
Source: Gene Ontology annotations
Aspect: biological process
Evidence codes: IBA biological aspect of ancestor; IEA electronic annotation; IMP mutant phenotype; ISO sequence orthology; ISS sequence or structural similarity

Genes annotated directly (8):
- Kl (klotho): involved in, ISO; IEA
- Gata3 (GATA binding protein 3): acts upstream of or within, IMP (occurs in sympathetic nervous system) PMID:10835639
- Insm1 (insulinoma-associated 1): involved in, IMP PMID:18094025
- Dbh (dopamine beta hydroxylase): acts upstream of or within, IMP PMID:10051631; IMP PMID:9603211 | involved in, IMP PMID:27148966; IMP PMID:7715704; ISS; IBA; 2 more
- Atp7a (ATPase, copper transporting, alpha polypeptide): acts upstream of or within, IMP PMID:4405722; IMP (occurs in brain) PMID:4858102
- Hand2 (heart and neural crest derivatives expressed 2): acts upstream of positive effect, IMP PMID:19008477
- Th (tyrosine hydroxylase): involved in, IBA; IEA; ISO
- Epas1 (endothelial PAS domain protein 1): involved in, ISO

GO term: norepinephrine biosynthetic process
The chemical reactions and pathways resulting in the formation of norepinephrine, a hormone secreted by the adrenal medulla, and a neurotransmitter in the sympathetic peripheral nervous system and in some tracts in the central nervous system. It is also the demethylated biosynthetic precursor of epinephrine.
Identifier: GO:0042421
Synonyms: levarterenol biosynthesis; levarterenol biosynthetic process; noradrenaline biosynthesis; noradrenaline biosynthetic process; norepinephrine anabolism; norepinephrine biosynthesis
Parent terms: is a norepinephrine metabolic process; is a catecholamine biosynthetic process
